# Nervous System Diseases (part 2 of 2)

Organism: Homo sapiens
Source: Harmonizome dataset CTD Gene-Disease Associations
Set type: disease
Association: gene-disease associations by manual literature curation
Measurement: association by literature curation

Genes, continued:
OGT, ADRA1D, RPS19, CHRM3, ITGA6, FOXM1, PRDX3, KITLG, YWHAG, CSNK1A1, SLC4A2, PRKD1, TSLP, GNA12, ACBD3, SPTLC2, WWTR1, ARRDC2, TYRP1, SPINK1, RPS10, TOPBP1, KCND2, TNFRSF11A, TMC5,
STT3A, CLPX, GSTO2, CTDSPL, TLN1, STRBP, NDUFB6, MPP7, NRXN3, SLC39A11, EIF1AX, WLS, SLC30A3, SNRPA1, RALGPS2, SLC25A19, ISOC1, TIMM13, HNF1B, TEP1, PLEKHA2, PRRC2C, SNU13, GNMT, SLC38A2,
GATM, FGF7, LTA, RPS6, ORM2, TNS1, SNAP25, TOB1, C5, TMPRSS2, MIR15B, ZHX3, HSPB9, PRPF6, APOL1, LOXL4, AP3S2, HMGN5, ACVR1B, COL4A4, EIF2AK1, TRHDE, STAC3, HTR3B, FKBPL,
TP63, KIF11, CD52, RPA1, GLB1, UBE2D3, GGH, LTBR, ETV4, SMO, TRIM16, PTPRG, UGT2B15, PCSK9, GNB1, AOC1, PAICS, TFF3, PDSS1, ALG2, SMARCC1, NUDC, PRKCSH, CMTM6, TCF21,
EIF4E2, SCN3B, PPFIBP2, MYL6, KCNE3, SLC30A2, ZCCHC2, ARL5A, SLC25A15, MAX, MYH14, APOBEC1, BST1, CNP, RAD17, UGT1A10, FAM234B, CYFIP2, RNASEH2A, KCNK1, PDCD5, LAMP1, FLNC, EIF2S2, SLC22A9,
ALS2, RHOQ, SLCO3A1, SRSF3, BLNK, RCAN2, DENND2A, ABCC12, PSMB8, SFRP2, CLK1, ALDH7A1, PTGDS, DGAT2, UNKL, GTF2H3, HAND2, BFAR, TM2D1, LRRC47, MAN2B2, NELFA, MRM2, ATG4B, NPRL3,
NOL6, OSBPL7, TUT7, SLC22A15, PKNOX2, PEX7, PLCXD1, ACP6, GPR39, FBP1, UBE2J1, ABI1, SLC25A36, CHSY1, PRMT2, RFC1, TRERF1, NAV3, IPO4, LIMK2, UAP1, EPSTI1, NDUFB8, RHPN2, PLSCR4,
RGL1, HOMER2, SEPTIN4, PPP2R5C, ACP2, TIFA, IDS, SYT12, TSPAN5, SEM1, FMOD, PSMB1, PSMA4, CYP27B1, STC1, SERPING1, XRCC6, INMT, SLC11A1, SULT1C2, ERCC6L, NABP1, NME4, KLF15, SPARCL1,
NCAPD2, RPN2, CCL4, CIDEA, TSC2, CAMKK2, ATAD2, IREB2, FZD1, COTL1, PLAAT3, DDR1, CCPG1, PLCB4, PECAM1, GRIA4, IGSF1, KDM2B, GGPS1, SAMHD1, ATP5ME, CLK4, GPRC5C, FARS2, RPL37,
INTS6, SGO2, WSB2, RFTN1, PNISR, SLC16A2, NECTIN2, FA2H, MEG3, SUB1, MSH3, CEP350, CUEDC2, DHPS, MGAT3, HECTD2, BLK, PIGC, PEX1, EARS2, TXNRD3, EBP, RFLNB, GPER1, FAM171B,
LCOR, GNAI1, AVPR1A, SELENBP1, HSPA6, GATAD2B, HLA-DRB4, SPDYA, UNC5B, SDS, PINK1, PMEPA1, PAOX, FUT8, ASL, ENG, ETFA, FSCN1, COL8A1, NF1, DTL, UQCRC2, GLI2, NR0B1, CA3,
ADH1A, SLC6A6, INHBB, ALPP, TMEM163, MTCH2, DNPH1, IFI35, EEPD1, SEC14L1, SH3BGRL, NDUFA13, CSPG4, PIP4K2A, TNRC6A, PDE10A, TENM3, PBX2, SLC44A1, GABPA, STK4, NEAT1, DDB1, PARP2, STK17A,
SNRPB, COX7A2, LTBP2, IRF2, TNFRSF14, SPRY1, FANCI, NASP, HNRNPK, GNA13, GPRC5A, CAMK2N1, TPM3, SPRR1A, GJB2, RAB14, DDIT4L, KDELR3, CLDN7, PNP, NHERF1, B4GALNT1, FRAT1, SETMAR, IFI16,
CREB3, RDH16, SECISBP2, TUBB1, RCHY1, PRKAG1, PTPRH, AMY2A, CNOT7, COL11A1, NEDD4L, RASA3, BCL6B, GNA14, CTNND2, MFN2, UQCRB, AHSA1, SLC25A27, PIPOX, NPTX1, TNFSF13, SCG2, PALM2AKAP2, GPM6B,
ASRGL1, PARVA, CBR1, FCER1G, PCSK6, RIPK1, CH25H, FZD7, IFI27, TPM2, FBLN5, ALOX12, SRSF5, TBL1XR1, INTS15, ALDH3A2, F2RL1, CRAT, PNPLA2, NACC1, GLRB, ACBD7, LMTK2, ZBED1, CTU2,
PLA1A, HSD17B6, PBX1, TIMELESS, HAO2, OGFR, ETHE1, CDADC1, MEIS2, ADAP2, QPCT, RGS9, RABGEF1, CHST11, DOCK8, RASL11A, EPHA4, ABCB6, SNAPC1, KIF3A, POLR3K, KLF7, MYBBP1A, SYNM, STON2,
PLSCR2, RND2, LLGL2, RNF19A, TRIP6, KPNA3, TRIM28, ABHD3, PCYT1A, AP1S3, USP32, GALNT10, SDHC, SLC66A1, BPTF, GET1, SMTN, FARSA, TLN2, NKD2, ITIH1, CRYAA, REM2, SPEN, ANKRD11,
MAGED2, EVL, ELK3, GABRA3, ADH1C, WFS1, TPBG, TRIM36, INPPL1, TRIO, HEMK1, VASH1, PDE1B, TMEM38B, CREBRF, METTL3, CLOCK, CYP4F2, CLDN11, USP7, PSMB5, PLOD2, XPA, SREBF2, OPTN,
ERO1A, NRP2, STAT5B, RFC5, SHMT2, ETV5, DNAJA2, SLC39A10, TREX1, CSF1R, PTGER3, PGAM1, PTPN13, HTR1D, ABTB2, DNAJC10, RGS19, CSF2RA, NPAS2, JMJD1C, CLEC2D, COX15, GPI, GFPT1, KCNJ5,
NF2, PDLIM3, DEPDC1B, AGL, DAD1, HEY2, ITGAX, AZIN1, NT5DC2, CHRNA5, BMPR2, RPS27L, UBD, DGAT1, DBP, CENPA, SYT5, MAP3K20, TP53I11, UBL3, PRUNE1, CGN, TXNDC16, FAM110C, GTPBP1,
ATP8B2, MARCHF2, WTAP, NRAP, GAK, OAS3, PPM1H, ATG3, PNLIPRP1, AVPR1B, TTC14, CLIC6, OTULINL, MYD88, NPM1, UPK1B, KLHL41, ERICH1, KCNK15, SOCS7, TRMT44, RELT, PARN, GEMIN8, CLASP1,
HMGXB4, PIGH, CDCA3, LEF1, LPCAT1, RSRC2, BEX3, AARS1, EFHD2, PKIB, RPA3, IER5L, SEC31A, LPP, BCAT2, PARP14, NME7, AKT3, PDLIM5, ELF1, LRBA, MYO5B, RGS3, WFDC2, ENDOG,
HYOU1, AMACR, ESD, MSN, NME2, ILK, PGRMC1, OLR1, PDE5A, ALDH1A2, EPB41L3, CD27, BLOC1S6, TMEFF1, DNAJC15, SSR4, KLF1, PITPNB, AMFR, PSPC1, ATP6V0D1, SLC38A10, CLN3, PLS1, MDN1,
EYA2, SDAD1, SH3GL2, GMPPA, GANAB, SENP6, BLMH, SERTAD4, MTMR7, GMPR, SETX, GPR88, HUS1, COX5A, CHRM4, LCP1, CEP55, GBE1, PAK1, PTN, CAPN11, TLDC2, CPN1, PITPNC1, CLMN,
SLC25A33, RFC2, DLX5, F11, HDAC6, KIF4A, GALNT1, CENPN, CENPM, PRPS1, TUBG1, LGALS7, CAP2, H2BC5, SLC20A2, CACNA1H, CXXC5, NCALD, RIT1, NRN1, ACOT4, SELENOM, SPDL1, ERCC5, FLNA,
MED1, NOCT, IRF9, PSME1, CALCOCO2, HHAT, NPAS1, TMEM168, TSPAN14, KISS1, ANKRD13C-DT, DEK, NOC2L, POLL, GTPBP2, PFDN2, PPT2, YLPM1, ZBTB46, NAB1, ST14, MYT1L, SMPDL3A, CXCL16, STXBP1,
PRKCQ, PM20D2, FRMD4A, SRPK2, USP45, CNIH3, SYT4, EPG5, RASGRP2, CDYL, APBB1IP, RAB8A, DDX10, CIB2, NTNG1, ARID5A, STEAP2, MAS1, CAP1, PRPF40A, RPL36, ARHGEF12, RBM4, RO60, ZBTB43,
NANOS1, MAPRE3, FAM43A, BICD2, HLA-DRA, ARHGAP10, ABCA8, TMEM47, LYPLAL1, YPEL3, PLA2G7, ACOX2, ANXA6, SSTR2, CD40LG, SOX2, CYB5B, LAMA3, NRIP1, RAD51AP1, LCAT, DAG1, BRIP1, ITGB8, NUP153,
PNN, BRD2, LYPLA1, YY1, HMGN2, ANKRD10, SIRT2, IKBKE, NEXN, TARS1, CRYM, BBX, ST3GAL6, C6, TNIK, YAP1, CFI, JUP, SRSF2, VPS13B, HPCA, SDCCAG8, PLCL1, TCEA2, CLIC3,
ASAP1, GNG4, BAG5, GDPD1, NFX1, HSPBAP1, TERF2, RRP1B, NEB, MCOLN2, SNRNP25, CYP2U1, LILRB4, PDZD2, QKI, MOV10, GRHL1, GGCX, CMTM7, POLR2F, CLSTN1, PES1, DUSP7, XRCC3, ESRRA,
POLD1, CARHSP1, CD82, KIF1A, CLTC, NDUFAB1, RAB3D, HNRNPAB, TMEM158, PFN1, PDLIM2, ARHGEF3, ACP3, RAB30, SYT9, CYFIP1, SUPV3L1, RAPGEF1, PABPC1L, CDC23, TMEM184B, MCMBP, ILKAP, RTN4R, RAB17,
YOD1, PLEKHG1, TMEM200A, NPVF, MVD, SNHG15, ZNF202, IFI27L2, BCLAF1, LGALS3BP, CXCL11, NACC2, TSPAN13, MND1, NTN4, LHFPL2, S100A14, CLK3, CDON, MGAT1, PURB, ASAH2, GRIK1, SLC25A22, SLC25A24,
AXIN1, EBI3, PRKX, CCDC86, RNF34, FAM110B, SPR, RNF6, CPSF6, BIRC6, ALPK2, SOX13, DNER, ADAMTS2, RAB15, SMC6, KIFAP3, SRP72, DOK4, SPCS2, N4BP2L1, EEF1D, B4GALT1, TPMT, GMFB,
ATXN3, HMGCL, DLK1, DPP7, GTSE1, LAMP2, SHCBP1, DLD, GRB2, ADRA2C, AEN, PLEKHF1, JMJD6, EXOSC2, TFDP2, MID1IP1, ACTR3, ACOT7, OAF, SPC24, NKAIN1, CAMSAP1, TPPP3, TMEM68, GALNT16,
SS18L2, SLIT1, NUDT15, VPS26A, PPP2R3C, SFXN5, RALGPS1, CNOT3, RHNO1, PRELID3B, RAB11FIP2, SPATA2L, MTFP1, CDCA2, P2RX7, IRAK1, IER2, CLDN3, PIK3CD, GNS, EPHA7, PCDH18, SLC29A2, CBX1, SSR2,
MTFR1, STAMBPL1, GPR19, ARHGAP24, GABRE, SLC25A23, STX6, MAGED1, ARPP21, CXCL6, GYPC, PPP4R3B, FNBP4, AP2M1, BICD1, PHLDB2, ST3GAL2, ADI1, CAPN6, RNF144B, POLG2, DLGAP4, SLC66A3, GNA11, CTSC,
CD63, TCP1, CSRP1, SRSF1, ELOVL5, NCOA4, PDGFC, SERPINI1, RPL5, TCN2, CDK5R1, CX3CR1, KDM3A, SYNJ2, SAA2, MTARC2, SMPD3, SULT1D1P, SPART, PC, PPA2, HPX, MECOM, PITPNA, GABRP,
GNG2, PCF11, RUFY3, TRIM25, CDC42SE1, UCHL5, NSFL1C, RDH10, PSRC1, SP4, PJA2, ERMP1, RYBP, TRIAP1, QPRT, HHEX, APCS, ZIC1, HNF1A, CSK, JADE1, RAN, ZNF544, ADAP1, HERC5,
MUCL1, MED31, HMG20B, STX4, PLEKHJ1, AP4B1, RIF1, NID2, VAV3, SIAH2, NANOG, SYN1, APRT, SLC19A2, HACL1, MANF, ATP2A1, OXCT1, H4C16, NPR1, RPS15, PTPRO, PNPLA3, IQGAP1, SEPHS2,
FUT2, POGK, ZDHHC21, CST8, EXTL1, SYN3, NUFIP1, MORC4, MCRS1, GLB1L, FXYD7, FAM81A, PCDH8, AP2S1, DCTD, AVEN, MARCHF6, BTAF1, DNM3, NDRG3, DNAJC6, MTMR9, SEMA4B, BTBD3, NFKBIB,
IFNB1, PVR, OSMR, RXRG, PTGER2, BDKRB2, AFF4, UBE2L6, DFFB, MMD, SVIL, GLRA1, PLPP1, SLC5A6, SERTAD1, VAT1, VPS13A, ANAPC5, FLRT3, TNKS2, MYADM, ADSS1, ABL2, BRWD1, CYP2C18,
ATOSA, BAG4, TMEM45A, RNF145, SBK1, SETD5, VEGFC, PNKD, LFNG, GFI1, XCL1, SLC15A4, TMF1, EHD2, MOCS1, RNF14, TAOK1, SCARA5, RERG, SCAMP5, TMEM43, PIP5K1B, CKS1B, ALDH1B1, CD69,
ADRA1A, KCNE1, ITGA7, CFH, PTPN11, CBX5, CAVIN3, MAPK11, RHEB, PERP, CBLB, PPBP, IMPA2, STK17B, TRAP1, HSDL2, MYO5A, MACROH2A2, DIS3, MFSD11, EFCAB7, KLHL27, PRPF3, PEX11B, CD8B,
EIF3M, ASMTL, DHX30, SPAG1, PPP1R7, AFF1, ABI3BP, S100A2, CANT1, AQR, FBXL7, LRRC8A, CLEC3B, ESRP2, SCAMP2, HBG2, SERPINC1, ADCY2, KCNA3, SEC14L2, RPL9, SLC27A3, GALNT7, ATOX1, NOVA1,
SLC39A7, CHTF18, AGTPBP1, CCRL2, BTD, COBL, RRAGD, MLPH, OPLAH, COL13A1, NEBL, STX1A, UCP3, SEC61A1, IFI44, IFIH1, MAPK13, RHOU, NR2F6, CRK, TMT1A, CD4, MTHFD1, GPSM2, HNRNPDL,
BIRC7, GPR6, NT5DC1, STK32A, TENM1, MKX, AMBRA1, DDX49, H1-2, AHNAK, SERPINA7, SLC17A7, SCHIP1, ANAPC1, KLC1, RNF128, WDR4, RNASET2, MEN1, AQP5, HCRT, TCEA3, FNDC4, RNF19B, PDCD2,
KMO, EXOSC4, PURA, RBX1, KIF14, FGF5, CIT, SGK3, IFNAR2, PDLIM4, ATP5MG, FNTA, MFSD2A, CDS1, GLI3, TMEM106B, KLK3, PLD2, MXI1, SLC7A7, GREM1, TSC1, TWIST1, EPS8, SULT1A3,
HBA1, SLC46A1, SERBP1, MIR150, TUT4, SH3GLB2, HELQ, ISL1, IL20RB, KLHL9, RRP7A, COIL, AMDHD2, WNT9A, GPR176, XPO5, DEF6, DEAF1, RPP25, SENP7, ZBTB24, CHML, MYCT1, CPT1C, LNX1,
FIP1L1, SRSF4, RNF152, DIPK1A, RBM34, RNASEH1, HMCN1, KCNG1, HDGFL3, ST3GAL3, PYROXD2, AMY1A, MAPK10, TNFRSF9, PML, MUC1, NCOA2, DAPK1, WWOX, CALU, YWHAH, ACAA1, SCN5A, NNT, VEGFD,
THBS2, SLC25A5, RPL23, STK39, CHRM5, N4BP2L2, ZFHX4, SLC38A1, TMTC2, CNBP, AQP11, SRSF11, NPHS2, OGFRL1, PTPRZ1, ATP5PF, ABHD1, ABCD2, GEMIN4, SESN3, TUSC3, ARRDC4, RBPJ, MN1, ADAMTS4,
DNAJC2, ARL5B, MOCOS, TOX3, SHBG, NR1H4, ABCG8, POLE2, PFKM, OTC, MT1H, SLC5A3, CACNA1G, IFNGR2, ADPGK, SAP30, LRRN1, GPC6, NADK2, CRHBP, FXR2, TPCN1, IGSF3, IL3RA, URI1,
UTP3, CCDC51, MAPK15, GABPB2, NIFK, WRN, MAP4K2, STYXL1, SLC44A2, PARP12, RSPO3, BCL7A, LUC7L3, RUNDC3A, KLRK1, GNL2, PLAGL2, IYD, ZNF503, RBM19, P3H3, CPPED1, GKAP1, SMCHD1, CCNT1,
SART3, TMEM41B, BRMS1, CMKLR1, PDCD1LG2, DCAF4, ASTN1, ZBTB35, ADIRF, NR2E1, STAP1, DRP2, MT1HL1, CEP20, SPICE1, CABLES2, TMEM243, DUS3L, RTCB, IRF1, C1QTNF7, BAALC, CDC37, PLCD1, TRAIP,
FERMT2, CRKL, PIDD1, YRDC, ZMIZ1, SRRM2, ARHGAP22, NEK4, GMDS, ETF1, PAIP1, WDR26, TCF7, STK38, PGAP2, TIMM23, PTPRR, MBD2, CLIP4, SEMA3B, PGLYRP2, SEPTIN11, NTHL1, AGTR2, AGXT,
DKC1, MMP8, PGM1, FBN2, TTC3, ENPEP, COL4A2, LIPG, IDE, MYH9, HSD17B1, LPCAT3, USP9X, CTSZ, PDP2, VAV2, BMPER, CHCHD10, KNL1, KCNK2, REV3L, PPFIBP1, JAM2, IRX3, MAP3K4,
TBC1D4, RNF4, BACH2, NDST1, CD163, PGAM2, UQCRFS1, DMGDH, RPL41, RNF13, TFEC, FOXC1, DUSP3, COX5B, DCK, YWHAQ, H19, CCL1, PIK3CA, OSBP2, DYNC2LI1, LAPTM4B, SLC13A4, ZNF217, PAQR8,
PUM1, TMEM86A, KLHL29, CRELD1, MAP4K5, PRPF18, ELMOD3, SETD6, TCEAL1, RASSF7, RRP12, DDX27, MDFIC, CLCC1, FN3K, SCAND1, GOLGA3, ELF2, EIF2B1, CAPN10, SIN3A, DYM, TCF25, USP47, KYAT1,
PRODH, BSG, TP73, SLC25A10, METAP2, ITGA8, PSMD11, CDK2AP2, USP15, INPP1, LRP4, HDGF, PCM1, CBX7, AQP8, BAIAP2, NHERF2, EXOSC8, PIK3C2A, COL5A3, LRIG1, EFEMP2, KLHL21, POLR1B, EPHB2,
LGR5, SLC28A2, LACTB2, CD70, SH3BP5, LY6D, ABCG5, SNORD22, OBSCN, SPATA17, RRP1, LINC00312, TMEM267, VPS52, ZMIZ2, SLC27A6, ALOX15B, MAVS, INPP5K, BCAP31, KANSL2, SDK1, GFOD2, VIPAS39, EXO5,
RNF150, PNPLA4, WNT16, BRIX1, SERPINA1, CAST, PYGM, PXN, PRDX4, VKORC1, DIO3, LEFTY1, EIF4A2, FAH, CSGALNACT1, KCNQ4, UNC5C, NUP107, WDR19, ANO10, IGSF8, UPF1, LUC7L, TAGLN3, NOP53,
NUP93, ACVR2A, VAPB, GNPTAB, WNK4, G6PC3, HOXB9, MS4A6A, CAB39L, NAPG, SLC26A11, FBXO2, NUDT9, FYRD1, NIBAN2, TSGA10, VANGL2, USP25, STK40, SEC61G, VPS41, E2F6, FAM168A, ARF5, SEMA3E,
GABARAPL2, OPN3, TMEM116, PPP2R2C, IKBIP, TUBA1C, CSRNP1, APOC3, ARPP19, MPZL1, SULT2B1, PSMA3, ITPKA, PITX2, RAPH1, MATR3, FUCA1, JAG2, CARD10, MYOG, APOBEC3B, TAF9B, GPX7, CLEC10A, CAVIN1,
SERPINB5, HOXA1, PSMD1, HDAC2, NCAPG2, AXIN2, SPON2, ZNF692, MMS19, CYP11B2, CYP2B7P, KIAA0040, GATA6, RBL2, MAP7, TCF12, RASSF4, H2BC4, SLC39A6, FBXO9, WNK1, PAX3, MT-ATP6, ADAMTS9, HIBCH,
PCCA, ST7, CSHL1, NGLY1, RAPGEF5, DYNLT3, SYNPO2, TXNL1, KRT6A, RFC4, B9D1, CDH16, CTNNA2, CCDC6, HTR2B, PEX11A, RBKS, SLC34A2, OSBPL10, POLE4, ANKH, EPHB6, SAA3P, MLF2, DR1,
MYOM1, FBXO3, SELENOW, IL17RD, SUZ12, PRMT5, ANKRD22, SCG3, PLVAP, E2F4, NARF, SLC25A16, NAAA, S1PR5, MIA, CYP2S1, PCSK1N, GPSM1, SH3BP4, SUMO3, SPRY2, RBP4, ACOT1, TIMM44, SCO1,
MAN2A2, SIPA1L3, SMG7, COX10, FOXI1, TOP3A, CHST9, RSPRY1, FAXDC2, H3-3B, SLC37A4, PHEX, SERPINB8, SLC25A30, SERINC2, RGS10, MYOD1, ACVR2B, STEAP1, ASGR1, CAPNS1, TNNI2, KALRN, CD93, IRF8,
C1QC, PTPN1, VPS13D, RAPGEF6, MARK1, GTF2H4, VARS2, HNRNPM, SLC6A11, ZC3H13, SPG7, MBOAT1, ZP3, PNMT, CSPP1, ATP6V0B, MYCL, AHSA2P, GTF2A1, CCDC90B, NDUFB5, DCLRE1C, ABCA3, CDC73, SPEG,
MED14, NOL8, OSBPL8, LMO2, PRMT3, BYSL, VPS45, AP1B1, PTPRM, MRPL9, RASAL2, ATP5PB, PRG4, SYT11, PRRC2A, ERO1B, GATAD2A, CENPQ, RAB3C, GLO1, ATG5, LRP5, RUNX1T1, CASK, TRAF3,
DYRK2, GNAO1, PAX8, DDR2, EDEM1, KRT23, SERP1, GJA4, RAB4A, PTPRE, FRY, DECR2, NCAPH, RBM3, TMEM185B, TNR, EN2, CYP2F1, NPTXR, MINDY3, WDR48, LIMD1, PDE6A, MDP1, INO80C,
GLYCTK, LENG8, C21orf91, APH1A, SLC17A2, TTC23, ZCCHC24, GJB6, ADCY1, SLC35F2, MOBP, KRIT1, TMEM33, AMN, LIN7B, ZNRF1, APLNR, CLCA2, TRPM6, CD84, SIAE, IGF2BP2, MSRB3, FGF4, ARHGEF26,
CHD1, CDK19, PAEP, PNKP, KCNMB4, DENND5A, RIPOR2, SLC25A45, RBM15, TM6SF2, ERBIN, PHKA2, ARID4A, NDUFC2, ORC6, ORC4, SH3BP2, RPL26, COMMD3, ANO3, MYH3, VSNL1, DLL1, EDN2, HHIP,
TARDBP, NCEH1, LATS2, YARS1, PIGR, MYH11, PSME4, RPL10A, PDE4A, PDXK, PRSS8, ASF1B, KANSL1L, FAM3A, TACR1, HPGDS, MYL2, ITGA1, ABLIM1, DHX9, SMAD6, F13A1, SLC51B, PLXNA2, UBE2H,
ADHFE1, HLF, GSPT1, LAMA2, PROX1, SLC6A20, DCPS, SULT1E1, SLC17A8, ATRNL1, GNL3L, DVL3, OLFML1, NODAL, STK38L, HDAC9, FNDC5, PREPL, PAG1, GOLT1B, TRRAP, SLC24A3, PIK3C2G, PUS3, ATP6V1C2,
RBM8A, PFAS, SPIN4, PDE8A, FEM1C, GALK2, IDH3G, EPHB3, POLR1H, SPN, NRXN2, CHD1L, NMB, MFAP3L, SAXO6, TLK2, PARM1, IARS1, VAMP5, ORAI1, GCSH, ATE1, MTDH, CCDC88A, RCOR3,
SELENOS, TNFSF13B, PEX12, HACD1, TRPA1, TSPAN2, SLC2A8, STX1B, GPR37, NADK, AK5, TGIF2, NUF2, CDK5RAP1, ILF3, TRNP1, KCNA5, VTI1B, SCGB1D2, SSR1, HM13, ACSF3, TTLL11, KCNK6, ATL3,
TAFA5, MEST, RIGI, CDC14A, SGK2, GALE, SLC35B4, ASPSCR1, HAUS3, SEMA5B, LIN37, PZP, SON, ANKRD27, EXOG, ALDH4A1, CRY1, CPNE4, ZBTB18, SLC22A25, SF3A2, CYP4V2, RNF183, MYL10, PHF13,
SUCLG2, RASL12, KRT5, PSMA2, DHRS4, CES3, ITGAE, CPEB1, BEX1, SIPA1L2, MPC2, TSPAN12, BCL2L14, HS6ST2, PCBP4, HCLS1, APBB1, TRIM54, NUS1, GAR1, FIS1, EHF, PLXNC1, TTLL12, PBXIP1,
BAG6, JMY, LARP1B, CSTF2, SH3YL1, NXN, CD3E, ST8SIA1, MASTL, EXOC6, GNG12, MAD1L1, TTLL7, ERP44, SFXN3, MED13, PCBD1, RAB12, HCRTR1, BABAM2, ROBO4, NETO2, ARID4B, PGP, TOX,
KIF5C, PHF14, PSMB7, LSR, ECM1, DHODH, GNG11, RABGAP1L, UBE2N, SPRY4, FGL1, ORC1, PPM1B, TSPAN8, ABCD3, PRSS23, CPT1B, TMSB10, HAS2, PDP1, NRCAM, SCNN1B, LTA4H, GULP1, FZD4,
DAXX, KLKB1, CCT6A, SDCBP, GULOP, CACNA1A, AZGP1, HES6, COX7C, IRF6, CGREF1, ART4, PHACTR2, SBSPON, FKBP14, PCSK1, FANCL, UBA5, UBA2, FBXL20, TCEAL9, TMED3, AHCTF1, REST, METRN,
PCP2, MAMDC2, NMT1, NGB, POU3F1, PLOD1, UBR4, PADI2, NELFE, GIT2, HRG, IL18R1, HJV, NKTR, COXFA4, ARSA, MID1, WASF2, GYPA, HEXIM1, RALGAPA1, PEX13, OSR2, SMARCD2, NUP54,
PARP9, ATP6V0E2, PEX3, MTMR4, DEPDC1, B4GALT6, UIMC1, POLD3, UGT2B4, EMILIN2, HIP1R, RIPPLY3, GARNL3, MBOAT2, TM9SF4, ACTR1B, ORAI3, PAX5, LMAN2, UPK3A, CDX4, CPN2, FOXP4, ZCCHC12, FCHO2,
ADNP2, DAZL, NEUROG1, TRIM29, ZBED3, GPANK1, ALYREF, WASF1, RIPOR1, FTO, SLC25A17, DTX3, TNPO2, STMN4, TBC1D24, PTPDC1, SYPL1, LRRN2, CMTM5, TRIM15, SLC6A16, AVL9, LRRC32, BIVM, LONRF2,
KIAA0930, CA9, MIR411, ZNF326, IL7R, ITGAL, EVI2A, PLOD3, FANCA, USP14, ADAM9, FRZB, SCPEP1, SCNN1G, ALDH9A1, PPP2R2B, EIF4B, LTBP1, SEMA3C, APOA2, ULK1, FBLIM1, TOR1B, CHGB, PLPPR1,
ATP9A, PPP2R5A, LAT, ABLIM3, PSMD13, IGSF6, GLTP, CTBP1, MRPL49, IMPACT, ZHX2, KPNA1, KCNJ16, INPP5D, TTF2, DCAF11, HIPK1, LONRF3, DDOST, SBNO1, TINAGL1, SEPTIN9, HDHD3, TLE3, STXBP6,
PI4K2B, PCBP1, CREB3L3, CARMIL1, GPHN, GOLM1, GCA, NAT2, SKAP2, LAMP3, ITIH4, FBLN2, ABCC9, RANBP1, MIR21, JAG1, AGTR1, ALOX5, LRRK1, GPKOW, IRGM, SOWAHA, FRS2, WDR75, TUBD1,
SLC37A2, U2SURP, SCAF4, ATXN7, LSM11, SEMA4F, ZBTB7A, ALG8, AGAP3, ATF6B, GOLGB1, HOGA1, EDA2R, MRPL40, TSPAN31, EIF4E3, LPAR3, SLC7A4, POFUT2, MZF1, TMC6, MYSM1, TIMM8A, WWC3, KCNE4,
ZDHHC5, SLC16A14, CEP63, FGD5, GGNBP2, TMEM144, XRN1, NGRN, FASTKD5, YIPF3, IL24, LTB, CPEB3, HLA-A, EEIG1, ARL3, THYN1, SGPL1, SPATA7, KLHL7, PKD1, H2AZ2, HSPB3, RPRM, BMP2K,
FAF1, ERAP1, SNX16, RCN3, MUM1, SGCB, UPP2, CPLX1, GNAL, SLC43A1, RUVBL2, UBA7, IGF2BP3, CAMK1D, TOMM70, NR2C1, MFAP2, TFB1M, FABP6, GABRA5, GFOD1, EPC1, SEC23B, METRNL, IL12RB2,
PEX2, PTPRA, HEBP1, NAIP, PPM1G, SPA17, SEMA4A, FZR1, CD2AP, LGMN, GNE, RPS27, HDAC5, TM7SF2, FDX1, POLA2, MVK, DNM1L, RPL10, GDF10, CAPRIN1, ATP2B2, HIVEP1, IL16, RPS3,
RPS2, BAZ1A, CENPE, NLRP3, PECR, DSP, NRXN1, ADH5, LRG1, ZEB2, TNNC1, CADM1, PTH1R, GOLGA8B, HAGH, CITED4, SSRP1, CDH22, FAM219A, SERPINA5, EWSR1, CXCR6, ONECUT1, MCTP1, C5AR1,
UQCR11, LIMK1, NIPSNAP1, DIDO1, POLH, GALT, SDC3, DGKA, GALR2, LGALS4, CD2BP2, NAA15, DOCK4, KHDRBS1, BOP1, GASK1B, PTP4A3, PGLYRP1, WIPF1, SOCS5, TRIOBP, KCND3, GPC4, MUC4, ANP32B,
MFHAS1, TTI1, NDC1, RBM12B, ECPAS, CA4, SIKE1, MYCBP, PPP2R5E, GYG2, MMP10, COA7, JOSD2, LINC00261, ART5, LRRC20, CRCP, RILPL1, BCL2L12, PPIG, EXT2, BLTP3B, ABCB7, HERC6, TMEM134,
PACC1, MIR183, KIF9, STAB1, TTYH2, LY75, LYSMD3, ARHGEF9, FAM53B, MSTN, TTF1, DGKH, CYBRD1, CLN6, GORASP2, PFDN4, FBXW5, MFSD6, CCDC85A, HGS, KATNB1, PDE6D, VPS4A, UBAP2, PLCXD2,
CNTFR, ZBTB22, STRN4, GATA5, NFASC, TMOD2, ANKMY2, CCDC25, CRYBG2, GTPBP3, NUDT6, NPC1, CTF1, GK, SLC15A1, PTMS, GZMB, MAT1A, KCNIP3, CCR1, ZNF821, KDM1A, PBLD, CTRB1, HOXA5,
PPP1R14B, HNRNPF, SLC32A1, SALL1, SLC14A2, PKD2, MACROH2A1, RHBDF2, PIN1, HLA-DMA, CD302, PXDN, NFE2, ITIH5, SURF4, BORA, ETV6, CLCN5, B3GNT2, GNAZ, TSC22D2, CRY2, PLEKHB1, SUV39H2, ROBO1,
TREM2, NELL2, HAAO, SMARCA5, ACP1, SH2B3, TBC1D8, HTRA3, SATB2, ITGB4, PPP1R3C, HPN, CCNC, ELL2, LAPTM5, BCL9, RFX4, NRG2, MAN1B1, LYVE1, ARTN, SKA2, ELAC2, PHF20, LRRC1,
WAPL, VWA1, RABAC1, CREG2, TBC1D16, DENND4A, METTL27, SMYD5, GNPAT, SH2D3C, EIF3D, PTPN9, PIF1, SNX13, PIEZO1, ABCA2, CNOT6L, PLEKHM1, TASOR, MCOLN3, FAM89A, SENP5, UBE2Z, PGAP1, MUC5B,
GPR137C, LUC7L2, G3BP2, OVGP1, TANC2, DPF1, PYCR3, FGFRL1, CCDC93, NUB1, RBM4B, ARHGAP19, CCDC88C, DLK2, CDKL2, CCHCR1, VWA5A, RAB34, CWC27, STX16, VGLL4, PHF10, FKBP7, CXADR, CAV2,
IL10RA, TRPV4, NR1H2, MBL2, DAP, EOMES, ACSS1, YBX1, SEL1L, H4C8, PPP2R1B, CSF3R, FGF13, ATP6V0C, DNAJB2, UQCRH, DNAJB5, MMP15, ALDH8A1, TIMM8B, RUVBL1, RAB23, MNS1, FLI1, RNF43,
DEGS1, WNT3A, CD200, GCDH, SEMA6A, MUTYH, STAU2, SAP18, RPS14, PDE1A, PCCB, AP1G1, RPL21, FAIM, DLEU2, PANK1, UGT1A7, CXCR2, F7, ZNF32, ABCA9, ABCC11, DOC2A, SLC39A2, CLUL1,
KLHL15, ZFP41, DMRTA2, MRI1, H4C12, SLC52A2, KRT7, IL1RAP, INCENP, CHAF1B, MIR363, FBXL18, COX18, ATF7, MRE11, MDH2, CROCC, SLCO1B3, GPR137, CLUH, RFX2, PEDS1, ITM2B, IDH3B, PDK3,
WIF1, JARID2, CHST15, MRAP, SCLY, TIMP4, CELSR2, INPP5A, RCN2, ST8SIA4, TACC2, TRA2B, DUSP16, PLXDC2, CELF1, SACK1D, BNIP2, BAZ1B, FRMD6, RB1CC1, SEPHS1, SEC63, PDXP, SYNGR2, MIR15A,
NSD3, RHOT2, SHOX2, PHC2, AGRP, TERF1, FLII, UNC13C, NKIRAS1, CHCHD2, NEIL2, RSF1, ZC3H6, ANKRD33B, TM7SF3, SWAP70, ITGBL1, APPL1, CMTM8, ONECUT2, SEC22B, VAPA, ANKRD13C, KANK2, HECW2,
BRI3, IGDCC4, AGPAT1, TMSB15A, DDX52, P3H2, EMC9, DERL1, SPPL2A, CDK10, GPAA1, CPSF1, SDF4, PMF1, PPP1R18, BICC1, RTN3, HUWE1, PRMT6, NPM3, CCSER2, ST8SIA3, ATP13A2, U2AF2, RTCA,
PEX5, TNFRSF18, CUL2, ING4, ARMC10, WBP1L, SMC5, SYT13, TMEM106A, CNNM2, PNLIPRP2, POMGNT1, TUBGCP3, KCNN2, GDA, MTSS1, PDE4D

Link: http://ctdbase.org/detail.go?type=disease&acc=MESH:D009422
